Nelfinavir
Homo sapiens, Harmonizome dataset HMDB Metabolites of Enzymes

Link: http://www.hmdb.ca/metabolites/HMDB14365
Set type: metabolite
Association: protein-metabolite associations by manual literature curation
Measurement: association by literature curation

Genes (13):
ABCB1, ABCG2, CYP1A2, CYP2B6, CYP2C19, CYP2C9, CYP2D6, CYP3A4, CYP3A5, CYP3A7, SLC22A1, SLCO1A2, SLCO1B1
